Organism: Xenopus tropicalis
Source: Gene Ontology annotations
Aspect: cellular component
Evidence codes: IBA biological aspect of ancestor

Genes annotated directly (1):
- ddit3 (DNA damage inducible transcript 3): part of, IBA

GO term: CHOP-C/EBP complex
A heterodimeric protein complex that is composed of the transcription factor CHOP (GADD153) and a member of the C/EBP family of transcription factors.
Identifier: GO:0036488
Synonyms: CHOP-C/EBP dimer; CHOP-C/EBP heterodimer; GADD153-C/EBP complex
Parent terms: is a RNA polymerase II transcription regulator complex
